microRNA set: NONMMUG026978
Species: Mus musculus
Database: miEAA, NPInter mature

microRNAs (21):
- mmu-miR-107-3p
- mmu-miR-351-5p
- mmu-miR-7b-5p
- mmu-miR-127-3p
- mmu-miR-7a-5p
- mmu-miR-551b-3p
- mmu-miR-15b-5p
- mmu-miR-382-5p
- mmu-miR-15a-5p
- mmu-miR-6353
- mmu-miR-6342
- mmu-miR-322-5p
- mmu-miR-503-5p
- mmu-miR-497a-5p
- mmu-miR-7229-5p
- mmu-miR-16-5p
- mmu-miR-103-3p
- mmu-miR-6901-5p
- mmu-miR-6419
- mmu-miR-1907
- mmu-miR-195a-5p
